Transcription factor: lin-15B (Protein lin-15B)
Organism: Caenorhabditis elegans
Source: TFLink, small- and large-scale evidence

Targets (2284):
aagr-3, aakb-2, aakg-5, aars-1, aars-2, aatf-1, abce-1, abcf-1, abcf-2, abcf-3, abhd-11.2, abhd-12, abhd-5.2, abl-1, abtm-1, acaa-2, acc-4, acdh-11, acdh-13, acdh-3, acdh-9, acer-1, acin-1, acl-1, acl-6,
aco-2, acox-1.1, acs-1, acs-19, acs-2, acs-21, acs-4, act-1, act-2, act-3, act-4, acy-1, acy-3, adk-1, adm-2, adm-4, adpr-1, adr-1, adt-2, agef-1, agl-1, agt-2, aha-1, ahcy-1, ahsa-1,
aip-1, aipl-1, air-1, air-2, aka-1, akap-17A, akir-1, akt-2, aldo-1, aldo-2, alg-1, alg-2, alg-5, algn-10, algn-13, algn-14, algn-5, algn-6, alh-1, alh-6, alh-8, alh-9, alkb-7, allo-1, alx-1,
aly-2, aly-3, ama-1, aman-2, angl-1, ani-1, ani-3, anmt-1, ant-1.1, apa-2, apb-1, apc-2, apd-3, apg-1, apm-3, app-1, aps-1, aps-2, aps-3, aptf-2, aqp-9, arf-1, arf-5, arf-6, ari-1.1,
ari-1.4, arid-1, arl-8, arp-1, arp-11, arrd-14, arrd-18, arrd-19, arrd-22, arv-1, arx-2, arx-3, arx-4, arx-5, arx-6, arx-7, asb-2, asd-1, asd-2, asg-1, asg-2, ash-2, aspm-1, atad-3, atf-6,
atfs-1, atg-16.1, atg-16.2, atg-18, atg-3, atg-9, atg9, atgp-1, athp-1, atl-1, atm-1, atp-1, atp-2, atp-3, atp-4, atp-5, attf-2, attf-3, attf-6, atx-2, ave-1, baf-1, bag-1, bath-25, bath-36,
bath-38, bath-39, bath-40, bath-41, bath-42, bath-43, bbs-9, bckd-1A, bcl-7, bet-2, bir-1, bir-2, bli-4, bli-6, bmy-1, bra-1, bra-2, brc-1, brd-1, bre-4, bre-5, btbd-10, btf-1, bub-1, bub-3,
bud-31, byn-1, C51G7.1, C51G7.5, cacn-1, cah-1, cah-4, cal-4, calf-1, calu-2, cap-1, cap-2, capg-1, capg-2, car-1, cars-1, cas-1, cash-1, cav-2, cbp-1, ccar-1, ccch-3, cccp-1, ccdc-47, ccf-1,
cchl-1, ccm-3, ccnk-1, ccr-4, cct-1, cct-2, cct-3, cct-4, cct-5, cct-6, cct-7, cct-8, ccz-1, cdc-14, cdc-37, cdc-48.1, cdc-48.2, cdc-5L, cdc-6, cdc-7, cdc-73, cdf-1, cdgs-1, cdk-1, cdk-11.1,
cdk-11.2, cdk-12, cdk-2, cdk-4, cdk-5, cdk-7, cdk-8, cdk-9, cdkr-3, cdl-1, cdt-1, cdt-2, cebp-2, cec-3, cec-5, ceclc-5, ced-2, ced-5, ced-7, cee-1, ceh-100, ceh-20, ceh-38, ceh-39, ceh-92,
ceh-93, cel-1, cept-2, cest-5.1, cey-4, cfap-36, cfim-1, cfim-2, cgh-1, cgp-1, chaf-1, chaf-2, chc-1, chch-3, chd-7, chil-24, chin-1, chk-1, chmp-7, chp-1, chst-1, chup-1, cic-1, cids-1, cids-2,
cisd-3.1, cisd-3.2, cit-1.1, cit-1.2, cJTB-like, ckb-4, cki-2, cku-80, cla-1, clec-103, clec-104, clec-126, clec-53, clec-57, clec-87, clh-5, clic-1, clp-2, clp-4, clp-9, clpf-1, clpp-1, cls-2, clsp-1, clu-1,
cmd-1, cmk-1, cmt-1, cnk-1, cnnm-2, cnt-1, cnx-1, coa-3, coa-4, coa-5, cogc-2, cogc-4, cogc-6, cogc-8, coh-1, col-111, col-117, col-2, col-38, col-42, col-63, col-71, col-72, col-8, com-1,
copa-1, copb-2, copd-1, cope-1, copg-1, copz-1, coq-5, cor-1, cox-10, cox-14, cox-16, cox-4, cox-5A, cox-5B, cox-6A, cox-6B, cox-6C, cox-7C, cpf-1, cpf-2, cpi-2, cpn-3, cpsf-1, cpsf-4, cpt-1,
cpt-2, cpz-1, cra-1, crh-1, crh-2, cri-3, crld-1, crn-1, crn-7, crt-1, crtc-1, csa-1, csb-1, csc-1, csn-1, csn-5, ctf-4, ctg-1, ctns-1, ctr-9, cts-1, cua-1, cul-1, cul-2, cul-3,
cul-4, cup-14, cup-15, cup-2, cup-5, cus-2, cutl-23, cwc-15, cyb-1, cyb-3, cyc-1, cyc-2.1, cye-1, cyk-3, cyk-4, cyk-7, cyl-1, cyn-1, cyn-10, cyn-11, cyn-12, cyn-15, cyn-3, cyn-4, cyn-5,
cyn-7, cyn-8, cyp-25A4, cyp-33C8, cyy-1, czw-1, daao-1, dad-1, daf-10, daf-15, daf-16, daf-18, daf-19, daf-31, daf-41, dagl-2, dao-5, dars-1, dbt-1, dcaf-1, dcap-1, dcap-2, dcn-1, dcr-1, dcs-1,
ddb-1, ddo-2, ddp-1, ddx-15, ddx-17, ddx-19, ddx-23, denn-4, dhc-1, dhfr-1, dhhc-10, dhhc-14, dhhc-4, dhhc-7, dhhc-9, dhs-1, dhs-11, dhs-13, dhs-2, dhs-25, dhs-8, did-2, dif-1, din-1, dip-2,
dis-3, disl-2, dlat-1, dlat-2, dlc-1, dld-1, dli-1, dlst-1, dna-2, dnc-1, dnc-2, dnc-3, dnc-4, dnj-1, dnj-10, dnj-11, dnj-12, dnj-13, dnj-14, dnj-15, dnj-16, dnj-19, dnj-20, dnj-22, dnj-23,
dnj-25, dnj-28, dnj-29, dnj-8, dnj-9, dnsn-1, dog-1, dohh-1, dot-1.1, dpf-3, dph-2, dpl-1, dpm-3, dpy-18, dpy-22, dpy-23, dpy-26, dpy-27, dpy-30, drap-1, drh-3, drp-1, drr-2, dscc-1, dsh-2,
duo-3, dus-2, duxl-1, dvc-1, dxbp-1, dyf-2, dyf-3, dyn-1, eaf-1, ears-2, eas-1, eat-16, ech-1.2, ech-2, ech-4, ech-5, ect-2, edc-4, eea-1, eef-1A.1, eef-1B.1, eef-1B.2, eef-1G, eef-2, eel-1,
efl-1, efr-3, eftu-2, egg-5, egl-21, egl-30, egl-45, egli-1, ego-2, ehbp-1, ehs-1, eif-1, eif-1.A, eif-2A, eif-2Bbeta, eif-2Bdelta, eif-2Bepsilon, eif-2beta, eif-2Bgamma, eif-2D, eif-2gamma, eif-3.B, eif-3.C, eif-3.D, eif-3.E,
eif-3.G, eif-3.H, eif-3.I, eif-3.J, eif-6, ekl-1, ekl-4, ekl-6, elb-1, elpc-1, elpc-2, emb-1, emb-27, emb-4, emb-5, emc-6, emr-1, enol-1, enpl-1, enri-1, ent-2, ent-4, ent-6, enu-3.1, enu-3.2,
enu-3.3, eor-1, eor-2, epc-1, epg-2, epg-4, epg-5, epg-6, epg-7, epg-8, epn-1, ept-1, erfa-1, erfa-3, ergi-3, erh-1, eri-3, eri-5, eri-9, erm-1, ero-1, erp-44.1, ess-2, ets-6, evl-14,
evl-18, exo-1, exo-3, exoc-7, exoc-8, exos-2, exos-4.1, exos-7, exos-8, exos-9, fahd-1, fan-1, farl-11, fars-1, fat-3, fau-1, fbxa-128, fbxa-13, fbxa-145, fbxa-153, fbxa-3, fbxa-61, fbxa-66, fbxa-72, fbxa-76,
fbxa-77, fbxa-90, fbxb-58, fbxb-72, fbxb-85, fbxb-88, fbxc-19, fbxc-23, fbxc-33, fbxc-54, fcd-2, fce-2, fcho-1, fem-1, fem-2, fem-3, fib-1, fic-1, figl-1, fip-1, fipp-1, fipr-17, fkb-1, fkb-2, fkb-3,
fkb-5, fkb-6, fkb-7, FKBP-2, fkh-7, flap-1, fld-1, fli-1, fmo-5, fnta-1, fntb-1, frg-1, frm-10, frpr-14, ftt-2, fubl-1, fubl-2, fubl-3, fum-1, fust-1, fzo-1, fzy-1, gad-1, gap-3, gars-1,
gbas-1, gcc-1, gcl-1, gcn-1, gcn-2, gcna-1, gcsh-2, gcy-33, gcy-35, gei-14, gei-6, gen-1, gex-3, gfat-1, gfi-3, gfl-1, gfm-1, ggtb-1, git-1, gld-3, glit-1, glo-4, glp-4, glr-6, glrx-10,
gly-5, gly-7, gly-9, gmeb-1, gmn-1, gmps-1, gna-1, gob-1, golg-2, gon-14, gon-4, got-1.2, got-2.2, gpa-9, gpap-1, gpb-2, gpc-2, gpr-1, gpr-2, grld-1, grp-1, gsa-1, gsp-2, gsr-1, gss-1,
gst-27, gst-30, gst-43, gst-9, gsy-1, gtbp-1, gtf-2E2, gtf-2H3, gtsf-1, gut-2, gyf-1, hach-1, haf-1, haf-2, haf-3, haf-4, haf-6, haf-7, ham-3, har-1, hars-1, hasp-1, hat-1, hcf-1, hcp-1,
hcp-2, hcp-3, hcp-4, hcp-6, hda-1, hda-11, hda-6, hecd-1, hel-1, hex-3, hgap-1, hgap-2, hgrs-1, hid-1, hif-1, hil-2, hil-3, hil-7, him-10, him-17, him-19, hinf-1, hip-1, hira-1, his-1,
his-2, his-24, his-3, his-35, his-4, his-41, his-48, his-72, hlh-30, hmg-1.1, hmg-1.2, hmg-11, hmg-12, hmg-20, hmg-4, hmg-6, hmgr-1, hmgs-1, hop-1, hpo-10, hpo-12, hpo-18, hpo-29, hpo-35, hpo-40,
hpo-8, hpo-9, hpr-17, hpr-9, hrde-4, hrg-1, hrpa-1, hrpf-1, hrpf-2, hrpk-1, hrpr-1, hrpu-1, hrpu-2, hsb-1, hsp-1, hsp-110, hsp-16.2, hsp-16.41, hsp-3, hsp-6, hsp-60, hsp-90, hsr-9, hst-1, hst-2,
hst-6, htz-1, hum-5, hut-1, hxk-2, hxk-3, hyl-2, hyls-1, iars-1, icd-1, icd-2, icp-1, idh-1, idha-1, idhb-1, idhg-1, ifbp-1, ife-2, ife-3, ifet-1, iff-1, iff-2, iffb-1, ifg-1, ifo-1,
ift-43, ify-1, ikke-1, ile-1, ile-2, ilkp-1, ima-1, ima-2, ima-3, imb-1, imb-2, imb-3, immp-1, immt-1, imp-2, imp-3, imph-1, impt-1, inf-1, ins-39, ints-1, ints-11, ints-2, ints-3, ints-4,
ints-5, ints-6, ints-8, ints-9, inx-12, ipgm-1, ipla-2, ipla-6, ippk-1, ire-1, iscu-1, islo-1, isp-1, istr-1, isw-1, isy-1, ivns-1, ivph-3, jhdm-1, jmjc-1, jmjd-1.2, jmjd-4, jtr-1, jun-1, kars-1,
kbp-1, kbp-3, kbp-4, kbp-5, kbrl-1, kcc-2, kel-1, kel-3, ketn-1, kin-10, kin-14, kin-20, kin-29, kin-3, klc-1, kle-2, klp-11, klp-15, klp-16, klp-18, klp-19, klp-7, knl-1, knl-2, knl-3,
krr-1, ksr-2, kup-1, lact-9, larp-1, larp-5, lars-1, lbp-4, lbp-6, lbp-9, lcmt-1, ldh-1, ldp-1, lec-4, lect-2, lem-2, lem-3, lem-4, lep-2, let-268, let-391, let-49, let-504, let-607, let-630,
let-70, let-711, let-716, let-721, let-754, let-858, let-92, let-99, letm-1, lex-1, lgg-1, lgg-2, lgg-3, lid-1, lido-13, lido-7, lig-1, lig-4, lin-13, lin-15B, lin-22, lin-23, lin-25, lin-28, lin-35,
lin-36, lin-38, lin-39, lin-45, lin-46, lin-49, lin-5, lin-53, lin-54, lin-61, lin-66, lin-7, lin-9, lir-3, lis-1, lit-1, lmd-2, lmn-1, lmp-1, lmtr-3, lmtr-5, lnp-1, lntl-1, lonp-1, lpd-2,
lpd-3, lpd-6, lpd-7, lpd-9, lrk-1, lron-10, lsd-1, lsm-1, lsm-5, lsm-7, lst-4, lst-5, lst-6, lsy-12, lsy-13, lsy-2, ltah-1.1, ltd-1, maa-1, mab-10, mab-20, mab-21, mac-1, maco-1, madf-10,
madf-11, madf-2, madf-6, madf-8, madf-9, maea-1, mafr-1, mag-1, mage-1, magu-1, mai-2, mak-1, mak-2, malt-1, mam-2, manf-1, mans-1, mans-3, maph-1.1, maph-1.3, marb-1, marc-6, mars-1, mask-1, mat-1,
math-33, mau-2, mbd-2, mbf-1, mbk-1, mboa-7, mca-2, mccc-1, mcd-1, mce-1, mcm-10, mcm-2, mcm-3, mcm-4, mcm-5, mcm-6, mcm-7, mcrs-1, mctp-1, mdf-1, mdf-2, mdh-2, mdt-1.2, mdt-18, mdt-19,
mdt-22, mdt-26, mdt-6, mdt-8, mec-6, mei-1, mek-1, mek-5, mekk-3, mel-26, mel-28, mel-32, mel-46, memb-1, men-1, mep-1, mes-2, mes-4, mes-6, mesp-1, met-1, metl-1, metl-17, metl-2, metl-6,
metr-1, mett-10, mev-1, mex-1, mff-2, mib-1, mics-1, micu-1, mif-1, mif-3, mif-4, mig-21, mig-22, mig-38, mig-5, miro-1, mis-12, misc-1, mix-1, miz-1, mlc-5, mlcd-1, mma-1, mml-1, mnk,
mnk-1, moa-2, moag-4, mob-4, mog-1, mog-3, mog-4, mogs-1, mpdu-1, mppa-1, mppb-1, mpz-3, mpz-5, mrck-1, mre-11, mrg-1, mrp-2, mrp-5, mrpl-1, mrpl-11, mrpl-12, mrpl-15, mrpl-16, mrpl-17, mrpl-18,
mrpl-2, mrpl-20, mrpl-23, mrpl-28, mrpl-34, mrpl-35, mrpl-36, mrpl-37, mrpl-39, mrpl-40, mrpl-44, mrpl-45, mrpl-47, mrpl-49, mrpl-55, mrpl-9, mrps-10, mrps-12, mrps-15, mrps-16, mrps-17, mrps-18A, mrps-18B, mrps-18C, mrps-21,
mrps-24, mrps-25, mrps-28, mrps-31, mrps-34, mrps-35, mrps-6, mrps-7, mrps-9, mrs-2, mrt-2, msh-5, mtch-1, mtcu-2, mtm-3, mtm-5, mtm-9, mtr-4, mtss-1, mtx-1, mus-101, mus-81, mut-15, mut-16, mut-7,
mvb-12, myrf-1, mys-1, mys-4, mzt-1, nac-3, nap-1, nape-1, nape-2, nars-1, nasp-1, nasp-2, natb-1, natc-1, nath-10, nbet-1, ncap-1, ncbp-1, ncbp-2, ncs-2, ndc-80, ndk-1, nduf-2.2, nduf-6, nduf-7,
nduf-9, ndx-6, ned-8, nefr-1, nemp-1, nep-26, nfi-1, nfm-1, nfx-1, nfya-1, nfyc-1, nhl-2, nhl-3, nhr-119, nhr-142, nhr-228, nhr-255, nhr-256, nhr-40, nhr-47, nhr-49, nhr-50, nhr-56, nhr-58, nhr-64,
nhr-66, nhr-68, nhr-85, nhr-87, nhr-97, nhx-5, nifk-1, nipi-3, nit-1, nmad-1, nmat-2, nmt-1, nmtn-1, nog-1, nol-10, nol-14, nol-56, nol-58, nol-6, nola-3, nos-3, npp-1, npp-10, npp-12, npp-13,
npp-14, npp-15, npp-16, npp-18, npp-19, npp-2, npp-20, npp-22, npp-23, npp-24, npp-25, npp-3, npp-5, npp-6, npp-7, npp-8, npp-9, npr-23, nprt-1, nra-2, nra-4, nrd-1, nrde-2, nrde-4, nsf-1,
nspc-17, nspf-1, nst-1, nstp-10, nsun-1, nsun-5, ntl-11, ntl-2.1, ntl-4, nuaf-1, nubp-1, nucb-1, num-1, nuo-1, nuo-2, nuo-3, nurf-1, nxf-1, nxt-1, nyn-2, obr-4, ocrl-1, oga-1, ogt-1, ooc-3,
orc-1, orc-3, orc-4, orc-5, osgl-1, ostb-1, ostf-4, otub-1, otub-2, oxi-1, oxy-5, paa-1, pab-1, pab-2, pabp-2, pafo-1, pak-2, pals-22, pals-27, pals-31, panl-3, pap-1, paqr-1, paqr-2, par-2,
par-5, pars-2, pas-1, pas-2, pas-3, pas-4, pas-5, pas-6, pas-7, pash-1, pat-6, patr-1, pbrm-1, pbs-1, pbs-2, pbs-3, pbs-4, pbs-6, pbs-7, pcaf-1, pcca-1, pcf-11, pch-2, pck-1, pck-2,
pcm-1, pcmd-1, pcn-1, pcp-1, pcrg-1, pde-12, pde-2, pde-4, pde-6, pdhb-1, pdhk-2, pdi-1, pdi-2, pdi-3, pdi-6, pdp-1, pdr-1, pelo-1, pen-2, perm-3, pes-5, pes-9, pfd-1, pfd-3, pfd-4,
pfd-5, pfd-6, pfs-2, pgal-1, pges-2, pghm-1, pgk-1, pgph-3, phb-1, phb-2, phf-10, phf-14, phf-31, phf-34, phip-1, phm-2, pho-11, pid-3, pif-1, pifk-1B, pig-1, piga-1, pigb-1, pigm-1, pign-1,
pigx-1, piit-1, pik-1, pinn-1, pir-1, pis-1, pisy-1, pix-1, pkc-3, plc-4, plk-1, plp-1, plp-2, plrg-1, pmp-3, pms-2, pnn-1, pola-1, pole-1, pole-4, polh-1, polk-1, polq-1, pop-1, popl-4,
popl-7, pot-1, ppfr-1, ppfr-2, ppgn-1, pph-4.1, pph-4.2, pph-5, ppk-3, ppm-1.A, ppm-1.D, ppm-1.G, ppm-1.H, ppm-2, pptr-2, pqbp-1.1, pqn-20, pqn-21, pqn-27, pqn-39, pqn-41, pqn-51, pqn-59, pqn-68, pqn-70,
pqn-71, pqn-80, pqn-87, praf-3, prcc-1, prdh-1, pri-1, pri-2, prmt-1, prmt-9, pro-1, pro-3, prom-1, prp-17, prp-19, prp-21, prp-31, prp-4, prp-6, prp-8, prpf-4, prx-19, pry-1, psf-1, psf-2,
psf-3, ptp-2, ptr-15, ptrn-1, puf-12, puf-9, pus-1, rab-1, rab-11.1, rab-14, rab-18, rab-3, rab-39, rab-5, rab-7, rab-8, rabx-5, rack-1, rad-23, rad-51, rad-54.L, rad-54.L2, rad-8, rae-1, ragc-1,
ral-1, ran-1, ran-3, ran-4, ran-5, rars-1, rbbp-5, rbc-2, rbd-1, rbf-1, rbg-1, rbg-2, rbg-3, rbm-12, rbm-25, rbm-26, rbm-28, rbm-3.1, rbm-3.2, rbm-39, rbm-42, rbm-5, rbm-7, rbmx-2, rbpl-1,
rbr-2, rbx-1, rbx-2, rcor-1, rcq-5, rde-10, rde-12, rde-2, rde-3, rde-4, rde-8, rec-1, rei-2, reps-1, rfc-1, rfc-2, rfc-4, rfl-1, rfp-1, rft-2, rga-1, rga-4, rga-8, rgef-1, rgr-1,
rgs-1, rgs-4, rgs-5, rha-1, rha-2, rheb-1, rib-2, ribo-1, ric-19, ric-3, ric-7, rict-1, ril-1, ril-2, riok-1, riok-2, rme-4, rme-6, rme-8, rmh-2, rnf-1, rnf-121, rnh-2, rnp-2, rnp-5,
rnp-6, rnr-1, rocf-1, rod-1, rom-4, rom-5, romo-1, row-1, rpa-2, rpac-19, rpap-2, rpb-10, rpb-11, rpb-12, rpb-3, rpb-4, rpb-5, rpb-6, rpb-7, rpb-8, rpc-1, rpi-2, rpia-1, rpl-10a, rpl-10L,
rpl-11.1, rpl-11.2, rpl-12, rpl-13, rpl-14, rpl-15, rpl-17, rpl-18, rpl-18A, rpl-19, rpl-21, rpl-22, rpl-23, rpl-23A.2, rpl-24, rpl-26, rpl-28, rpl-29, rpl-3, rpl-30, rpl-31, rpl-32, rpl-34, rpl-35, rpl-35A,
rpl-36, rpl-36A, rpl-37A, rpl-38, rpl-39, rpl-4, rpl-41.2, rpl-5, rpl-6, rpl-7, rpl-7A, rpl-8, rpl-9, rplp-0, rplp-2.2, rpn-1, rpn-11, rpn-12, rpn-13, rpn-2, rpn-3, rpn-5, rpn-6.1, rpn-7, rpn-8,
rpn-9, rpoa-12, rpoa-2, rps-10, rps-11, rps-12, rps-13, rps-14, rps-15, rps-15A, rps-17, rps-18, rps-19, rps-2, rps-20, rps-21, rps-23, rps-24, rps-25, rps-26, rps-27, rps-27A, rps-28, rps-29, rps-3,
rps-3A, rps-4, rps-5, rps-6, rps-7, rps-8, rps-9, rpsa-1, rpt-1, rpt-2, rpt-3, rpt-4, rpt-5, rpt-6, rrf-2, rrf-3, rrp-1, rrsr-1, rsa-1, rsa-2, rsl-24D1, rsp-1, rsp-2, rsp-3, rsp-5,
rsp-6, rsp-7, rsp-8, rsr-1, rsr-2, rsu-1, rsy-1, rund-1, ruvb-1, ruvb-2, sacm-1L, sam-4, sams-3, san-1, sar-1, sars-1, sars-2, sart-3, sas-4, sas-5, sas-6, sas-7, sax-1, sax-2, sax-7,
sbt-1, sca-1, scav-3, scc-1, scc-2, scc-3, sco-1, scpl-3, scpl-4, scyl-1, sdc-1, sdc-2, sdha-1, sdhb-1, sdhd-1, sds-22, sdz-1, sea-2, sec-12, sec-15, sec-16A.1, sec-16A.2, sec-22, sec-23, sec-24.1,
sec-3, sec-31, sec-5, sec-61.A, sec-61.B, sec-61.G, sec-8, seip-1, sek-3, sel-1, sel-10, sel-2, sel-5, sel-9, selt-1.1, sep-1, serp-1.1, set-16, set-17, set-2, set-21, set-25, set-26, set-3, set-4,
sftb-1, sftb-2, sftd-3, sfxn-1.2, sfxn-5, sgt-1, shc-1, simr-1, sin-3, sip-1, sir-2.1, sir-2.2, ska-1, ska-3, skih-2, skn-1, skpt-1, skr-16, skr-19, slc-25A32, slc-25A42, slc-25A46, slc-30A5, slc-30A9, sld-2,
slrp-1, sly-1, smc-3, smc-4, smc-5, smc-6, smcl-1, smg-1, smg-2, smg-8, smgl-1, smgl-2, smn-1, smo-1, smr-1, sms-2, smu-1, smu-2, sna-1, sna-2, snap-1, snb-1, snf-10, snf-6, snfc-5,
snpc-1.1, snpc-1.2, snpc-3.4, snpc-4, snpn-1, snr-1, snr-2, snr-3, snr-4, snr-6, snr-7, snrp-27, snrp-40.1, snt-2, snt-4, snu-23, snu-66, snx-1, snx-13, snx-3, sod-1, sod-2, sol, sop-2, sop-3,
sor-3, spas-1, spat-1, spat-2, spat-3, spc-1, spcs-1, spcs-2, spd-1, spd-2, spd-5, spdl-1, spds-1, spe-39, spe-48, spe-6, spg-7, spk-1, spn-4, spo-11, spr-1, spr-2, spr-4, spt-16, spt-5,
sptf-3, sptl-3, sqd-1, sql-1, sqv-1, sqv-3, sqv-6, srd-4, sre-1, sre-23, srg-64, srh-16, srh-170, srh-2, srh-89, sri-5, srp-7, SRP54, srpa-68, srpa-72, srr-10, srx-21, srz-97, ssb-1, ssup-72,
sta-1, stau-1, stc-1, sti-1, stip-1, stl-1, stn-1, str-12, str-253, strl-1, strm-1, stt-3, sucg-1, sucl-1, sucl-2, suco-1, suds-3, sulp-8, sup-1, sup-35, sup-46, sup-9, supr-1, sur-2, sur-7,
sut-1, sut-2, swd-2.2, swp-1, sws-1, swsn-1, swsn-2.2, swsn-3, swsn-4, swsn-6, swsn-9, swt-1, syf-1, syf-2, sym-3, sym-4, symk-1, syp-2, sys-1, syx-16, syx-5, szy-20, taap-1, tac-1, tads-1,
taf-10, taf-11.1, taf-11.3, taf-12, taf-3, taf-4, taf-6.2, taf-7.2, taf-8, tag-115, tag-123, tag-124, tag-266, tag-267, tag-280, tag-281, tag-294, tag-30, tag-322, tag-325, tag-335, tag-340, tag-342, tag-353, tag-51,
tag-52, tag-65, tag-72, tag-77, tap-1, tars-1, tasp-1, tba-2, tbb-1, tbb-2, tbc-1, tbc-11, tbc-14, tbc-18, tbc-3, tbc-9, tbcb-1, tbcd-1, tbck-1, tbg-1, tcab-1, tcer-1, tctn-1, teg-1, tent-5,
tfg-1, tftc-1, tgn-38, thoc-2, thoc-3, thoc-5, thoc-7, tiar-1, tiar-2, tig-2, tim-1, timm-17B.1, timm-23, tin-13, tin-9.1, tin-9.2, tipn-1, tir-1, tkt-1, tlf-1, tmbi-4, tmed-1, tmed-10, tmed-3, tmem-107,
toc-1, toe-1, toe-2, tofu-1, tofu-6, tom-1, tomm-20, tomm-7, tomm-70, top-2, tos-1, tost-1, tpp-2, tps-1, tram-1, trap-1, trap-2, trap-3, trap-4, tre-1, trm-1, trm-2A, trpp-10, trpp-9, trr-1,
trxr-1, try-3, try-5, tsen-34, tsfm-1, tsn-1, tsp-21, ttb-1, ttc-37, ttc-4, ttc-7, ttll-4, ttx-7, tub-2, tufm-1, tufm-2, twf-2, twk-5, txbp-3, txdc-9, txt-14, txt-19, tyms-1, tyr-3, uba-1,
uba-2, uba-5, ubc-12, ubc-18, ubc-21, ubc-22, ubc-25, ubc-3, ubc-6, ubc-7, ubc-9, ubh-4, ubl-5, ubq-2, ubql-1, ubr-4, ubr-5, ubxn-1, ubxn-2, ubxn-3, ubxn-4, ubxn-6, ucr-1, ucr-2.1, ucr-2.2,
uev-1, ufbp-1, ufd-1, ufd-2, ufd-3, ufm-1, uggt-1, ugt-28, ugt-40, ulp-2, umps-1, unc-108, unc-11, unc-112, unc-115, unc-116, unc-119, unc-14, unc-16, unc-23, unc-26, unc-31, unc-32, unc-33, unc-36,
unc-37, unc-40, unc-45, unc-50, unc-59, unc-60, unc-61, unc-62, unc-69, unc-73, unc-76, unc-80, unc-85, unc-94, ung-1, uri-1, urm-1, usip-1, uso-1, usp-14, usp-3, usp-39, usp-46, usp-48, utp-20,
uvs-1, vab-10, vars-1, vbh-1, vdac-1, vem-1, vha-1, vha-10, vha-12, vha-13, vha-14, vha-15, vha-16, vha-17, vha-19, vha-8, vha-9, vhp-1, vig-1, viln-1, vnut-1, vpr-1, vps-15, vps-18, vps-2,
vps-20, vps-24, vps-25, vps-26, vps-28, vps-32.1, vps-33.1, vps-33.2, vps-35, vps-36, vps-37, vps-39, vps-4, vps-45, vps-50, vps-51, vps-60, W01C8.5, wago-4, wah-1, wapl-1, wdfy-2, wdfy-3, wdr-20, wdr-23,
wdr-46, wdr-48, wdr-5.1, wdr-5.2, wdr-5.3, wdr-60, wee-1.3, wht-3, wip-1, wrb-1, wrm-1, wts-1, wve-1, wwp-1, xbp-1, xbx-6, xnd-1, xpa-1, xpb-1, xpo-1, xpo-2, xpo-3, xrep-4, Y54G9A.7, Y73E7A.6,
Y74C10AM.1, yars-2, ymel-1, zag-1, zen-4, zfp-1, zfp-2, zfp-3, zhit-1, zhit-3, zip-1, zip-2, zip-4, zip-9, zipt-1, zipt-11, zipt-2.4, zipt-7.2, zipt-9, znf-207, znf-598, zoo-1, ztf-13, ztf-17, ztf-18,
ztf-23, ztf-3, ztf-7, ztf-9, zwl-1, zyg-1, zyg-11, zyg-8, zyg-9
